Organism: Canis lupus familiaris
Source: Gene Ontology annotations
Aspect: biological process
Evidence codes: IEA electronic annotation

Genes annotated directly (1):
- FN1 (fibronectin 1): involved in, IEA

Further genes annotated to more specific terms (3):
- FURIN (furin, paired basic amino acid cleaving enzyme)
- GATA6 (GATA binding protein 6)
- TYROBP (transmembrane immune signaling adaptor TYROBP)

GO term: negative regulation of transforming growth factor beta production
Any process that stops, prevents, or reduces the frequency, rate, or extent of production of transforming growth factor-beta.
Identifier: GO:0071635
Synonyms: negative regulation of TGF-B production; negative regulation of TGF-beta production; negative regulation of TGFB production; negative regulation of TGFbeta production; negative regulation of transforming growth factor-beta production
Parent terms: is a negative regulation of cytokine production; is a regulation of transforming growth factor beta production
Regulates: negatively regulates transforming growth factor beta production
Child terms with annotated genes: negative regulation of transforming growth factor beta1 production (3); negative regulation of transforming growth factor beta2 production (1)
